Organism: Rattus norvegicus
Source: Rat Genome Database disease ontology annotations
Evidence codes: ISO sequence orthology; ISS sequence or structural similarity

Genes annotated directly (1):
- Cfh (complement factor H): ISO from CTD; ISO from OMIM; ISO from ClinVar PMID:11158219; 1 more

Disease: age related macular degeneration 4
An age related macular degeneration conferred by variation in the CFH gene on chromosome 1q31.
Identifier: DOID:0110017
Synonyms: ARMD4
Parent terms: is a age related macular degeneration
